Organism: Rattus norvegicus
Source: miEAA, GO Annotations indirect mature

microRNAs (4):
- rno-miR-144-3p
- rno-miR-195-5p
- rno-miR-344b-1-3p
- rno-miR-34a-3p

microRNA set: microglia development (GO:0014005)
